Organism: Xenopus laevis
Source: Gene Ontology annotations
Aspect: biological process
Evidence codes: IEA electronic annotation; ISS sequence or structural similarity

Genes annotated directly (2):
- uqcc1.S (ubiquinol-cytochrome c reductase complex assembly factor 1 S homeolog): acts upstream of or within, ISS
- uqcc3.L (ubiquinol-cytochrome c reductase complex assembly factor 3 L homeolog): acts upstream of or within, IEA; ISS

Genes annotated directly: acts upstream of or within, IEA (4):
bcs1l.L, lyrm7.L, uqcc3.S, uqcc6.L

GO term: mitochondrial respiratory chain complex III assembly
The aggregation, arrangement and bonding together of a set of components to form the cytochrome bc(1) complex (also known as ubiquinol-cytochrome c reductase), in the mitochondrial inner membrane.
Identifier: GO:0034551
Synonyms: mitochondrial cytochrome bc(1) complex assembly
Parent terms: is a respiratory chain complex III assembly; is a mitochondrial respiratory chain complex assembly
